GO term: response to type II interferon
Species: Bos taurus
Database: Gene Ontology annotations
Description: Any process that results in a change in state or activity of a cell or an organism (in terms of movement, secretion, enzyme production, gene expression, etc.) as a result of an interferon-gamma stimulus. Interferon-gamma is also known as type II interferon.
Identifier: GO:0034341
Synonyms: response to immune interferon
Parent terms: is a response to cytokine; part of innate immune response
Child terms with annotated genes: cellular response to type II interferon (25)
Aspect: biological process
Evidence codes: IBA biological aspect of ancestor; IEA electronic annotation; ISS sequence or structural similarity

Genes annotated directly (2):
- TRIM21 (tripartite motif containing 21): involved in, ISS
- SHFL (shiftless antiviral inhibitor of ribosomal frameshifting): involved in, ISS; IEA

Genes annotated directly: involved in, IBA (4):
- LOC112444847 (interferon-induced transmembrane protein 1)
- LOC112441484 (interferon-induced transmembrane protein 3)
- UBD (ubiquitin D)
- A0A3Q1MA43

Genes annotated directly: involved in, IEA (5):
CXCL16, IL23R, CYP27B1, CD74, SNCA

Further genes annotated to more specific terms (25):
- PIM1 (Pim-1 proto-oncogene, serine/threonine kinase)
- IFNG (interferon gamma)
- PDE12 (phosphodiesterase 12)
- IFNGR1 (interferon gamma receptor 1)
- GBP1 (guanylate binding protein 1)
- RPL13A (ribosomal protein L13a)
- SYNCRIP (synaptotagmin binding cytoplasmic RNA interacting protein)
- AIF1 (allograft inflammatory factor 1)
- CD200 (CD200 molecule)
- IRF1 (interferon regulatory factor 1)
- CCL2 (chemokine (C-C motif) ligand 2)
- CCL5 (C-C motif chemokine ligand 5)
- STAT1 (signal transducer and activator of transcription 1)
- WNT5A (Wnt family member 5A)
- IRF8 (interferon regulatory factor 8)
- TYK2 (tyrosine kinase 2)
- LOC513659 (guanylate-binding protein 6)
- DAPK1 (death associated protein kinase 1)
- LOC132342100 (guanylate-binding protein 2)
- IL12RB1 (interleukin 12 receptor subunit beta 1)
- GAPDH (glyceraldehyde-3-phosphate dehydrogenase)
- RPS6KB1 (ribosomal protein S6 kinase B1)
- EPRS1 (glutamyl-prolyl-tRNA synthetase 1)
- LOC107131333 (guanylate-binding protein 6-like)
- CAMK2A (calcium/calmodulin dependent protein kinase II alpha)
